Set: LINC02598
Species: Homo sapiens
Database: Enrichr library lncHUB lncRNA Co-Expression
Set type: genes whose expression correlates most with the named gene across public RNA-seq samples
Resource: https://amp.pharm.mssm.edu/lnchub/

Genes (100):
- ADAD2 (adenosine deaminase domain containing 2)
- ADAM22 (ADAM metallopeptidase domain 22)
- ADCY2 (adenylate cyclase 2)
- ADGRL3 (adhesion G protein-coupled receptor L3)
- APBA2 (amyloid beta precursor protein binding family A member 2)
- APC2 (APC regulator of Wnt signaling pathway 2)
- ATAT1 (alpha tubulin acetyltransferase 1)
- BAALC (BAALC binder of MAP3K1 and KLF4)
- BCAN (brevican)
- BEST3 (bestrophin 3)
- CACNG7 (calcium voltage-gated channel auxiliary subunit gamma 7)
- CASTOR3P (CASTOR family member 3, pseudogene)
- CDH10 (cadherin 10)
- CDH20 (cadherin 20)
- CLASP2 (cytoplasmic linker associated protein 2)
- CRB1 (crumbs cell polarity complex component 1)
- CRMP1 (collapsin response mediator protein 1)
- CSMD2 (CUB and Sushi multiple domains 2)
- CTNND2 (catenin delta 2)
- DCLK2 (doublecortin like kinase 2)
- DDR1 (discoidin domain receptor tyrosine kinase 1)
- DSCAM (DS cell adhesion molecule)
- DSCAML1 (DS cell adhesion molecule like 1)
- EFS (embryonal Fyn-associated substrate)
- EPHB1 (EPH receptor B1)
- FAM181B (family with sequence similarity 181 member B)
- FCHSD2 (FCH and double SH3 domains 2)
- FRMPD3 (FERM and PDZ domain containing 3)
- FXYD6 (FXYD domain containing ion transport regulator 6)
- GALNT13 (polypeptide N-acetylgalactosaminyltransferase 13)
- GFAP (glial fibrillary acidic protein)
- GPM6A (glycoprotein M6A)
- GPM6B (glycoprotein M6B)
- GRIA3 (glutamate ionotropic receptor AMPA type subunit 3)
- GRIA4 (glutamate ionotropic receptor AMPA type subunit 4)
- GRID2 (glutamate ionotropic receptor delta type subunit 2)
- GRIK2 (glutamate ionotropic receptor kainate type subunit 2)
- GRIK4 (glutamate ionotropic receptor kainate type subunit 4)
- HEY1 (hes related family bHLH transcription factor with YRPW motif 1)
- IQCJ-SCHIP1 (IQCJ-SCHIP1 readthrough)
- JAKMIP2 (janus kinase and microtubule interacting protein 2)
- KCND2 (potassium voltage-gated channel subfamily D member 2)
- KCNN3 (potassium calcium-activated channel subfamily N member 3)
- KIF1B (kinesin family member 1B)
- KIF21B (kinesin family member 21B)
- KLRC2 (killer cell lectin like receptor C2)
- KLRC3 (killer cell lectin like receptor C3)
- KLRC4 (killer cell lectin like receptor C4)
- LHFPL3 (LHFPL tetraspan subfamily member 3)
- LRRTM3 (leucine rich repeat transmembrane neuronal 3)
- LSAMP (limbic system associated membrane protein)
- LUZP2 (leucine zipper protein 2)
- MAP2 (microtubule associated protein 2)
- MAPT (microtubule associated protein tau)
- MARCKS (myristoylated alanine rich protein kinase C substrate)
- MARK1 (microtubule affinity regulating kinase 1)
- MIR9-1HG (MIR9-1 host gene)
- MKRN3 (makorin ring finger protein 3)
- MTSS2 (MTSS I-BAR domain containing 2)
- NCAM1 (neural cell adhesion molecule 1)
- NDRG2 (NDRG family member 2)
- NKAIN4 (sodium/potassium transporting ATPase interacting 4)
- NLGN2 (neuroligin 2)
- NOVA1 (NOVA alternative splicing regulator 1)
- NTRK2 (neurotrophic receptor tyrosine kinase 2)
- OLIG1 (oligodendrocyte transcription factor 1)
- OLIG2 (oligodendrocyte transcription factor 2)
- OPHN1 (oligophrenin 1)
- PADI3 (peptidyl arginine deiminase 3)
- PCDH15 (protocadherin related 15)
- PCDHB9 (protocadherin beta 9)
- PEA15 (proliferation and apoptosis adaptor protein 15)
- PFN2 (profilin 2)
- PHLPP1 (PH domain and leucine rich repeat protein phosphatase 1)
- PHYHIPL (phytanoyl-CoA 2-hydroxylase interacting protein like)
- PLPPR1 (phospholipid phosphatase related 1)
- PMP2 (peripheral myelin protein 2)
- PRTFDC1 (phosphoribosyl transferase domain containing 1)
- QKI (QKI, KH domain containing RNA binding)
- RAP2A (RAP2A, member of RAS oncogene family)
- RFTN2 (raftlin family member 2)
- SALL3 (spalt like transcription factor 3)
- SCD5 (stearoyl-CoA desaturase 5)
- SCHIP1 (schwannomin interacting protein 1)
- SCN3A (sodium voltage-gated channel alpha subunit 3)
- SCRG1 (stimulator of chondrogenesis 1)
- SHD (Src homology 2 domain containing transforming protein D)
- SHISA7 (shisa family member 7)
- SNTG1 (syntrophin gamma 1)
- SOX2 (SRY-box transcription factor 2)
- SOX21 (SRY-box transcription factor 21)
- SOX8 (SRY-box transcription factor 8)
- SPARCL1 (SPARC like 1)
- SYT11 (synaptotagmin 11)
- TCF12 (transcription factor 12)
- TRIM9 (tripartite motif containing 9)
- VANGL2 (VANGL planar cell polarity protein 2)
- ZEB1 (zinc finger E-box binding homeobox 1)
- ZNF488 (zinc finger protein 488)
- ZNF711 (ZFX family zinc finger ZNF711)
